GO term: DNA helicase activity
Species: Pseudomonas aeruginosa PAO1
Database: Gene Ontology annotations
Description: Unwinding of a DNA helix, driven by ATP hydrolysis.
Identifier: GO:0003678
Synonyms: ATP-dependent DNA helicase activity
Parent terms: is a helicase activity; is a ATP-dependent activity, acting on DNA
Child terms with annotated genes: four-way junction helicase activity (4); single-stranded DNA helicase activity (2); 3'-5' DNA helicase activity (8); 5'-3' DNA helicase activity (3)
Aspect: molecular function
Evidence codes: IBA biological aspect of ancestor; IDA direct assay; IEA electronic annotation

Genes annotated directly (3):
- PA1866 (hypothetical protein): enables, IEA; IBA
- recG (ATP-dependent DNA helicase RecG): enables, IDA PMID:22621928; IEA; IBA
- PA1045 (ATP-dependent DNA helicase DinG): enables, IEA; IBA

Genes annotated directly: enables, IEA (11):
recD, PA1372, recQ, ruvA, priA, uvrD, rep, recB, dnaB, PA1405, recC

Further genes annotated to more specific terms (2):
ruvB, PA2613
